# Nr1d1 (nuclear receptor subfamily 1, group D, member 1) (part 5 of 5)

Organism: Mus musculus
Source: TFLink, small- and large-scale evidence

Targets, continued:
Crtc2, Acot2, Ntrk2, Tent5d, Abcg1, Hoxa5, Tulp1, Glis2, Cox5b, Nck2, Gls, Ccdc124, Sec61g, Marveld1, Gcnt7, Il6, Dhps, Alas1, Elk3, Tlr6, Nr1h4, Bmal1, Klc1, Rbl2, Gfus,
Celf2, Casp7, Zmynd19, Afap1l1, Trmu, Pqbp1, Abcg5, Plcd3, Polr1c, Supt5, Mtarc2, Rcsd1, Dcdc2b, Aldh16a1, Shcbp1, Dnpep, Zfp54, Sub1, S1pr3, Tbcd, Mlh3, Smg7, Rfxank, 1810065E05Rik, Rfx3,
Rpl22, Eipr1, Gorasp1, Rragc, Marcksl1, Sucla2, Copg1, Cep135, Ldaf1, Bpifb4, Iqcc, Mapkapk3, Cyb561d1, Max, Bin1, Wdr73, Apeh, Krtap2-22, Slc9d1, Pmel, Kif4, Gclm, Gata2, Scn1a, Mrps15,
Hspa13, Zc3h12c, Nudt7, Ly6c2, Chodl, Hpcal1, Gm12258, Cbr4, Rfc4, Il4ra, Ube3c, Timmdc1, Psrc1, Sult1b1, Garnl3, Tmem270, Hsd17b2, Cd22, Kif13b, Tenm4, Stpg4, Klf13, Ubr2, Dpep2, 2610008E11Rik,
Naa80, Dusp11, Polm, Snip1, Wap, Pex7, Hspa1l, Mpzl3, Zbtb14, Sars2, Pop4, Serpina1d, Tnrc6a, Mtmr4, Itln1, Zfp691, Gm11110, Cldn23, Apela, Patj, Gm29666, Dpt, Uprt, Ggh, Ufd1,
Ino80d, Gm37988, Zfp64, Fam120b, Atp1a1, Ddx54, Klhl42, Dars2, Rnf111, Adamts2, Tex14, 5530401A14Rik, Doc2g, Dbx1, Zbtb32, Ca7, Slc16a2, Slc19a2, Fkbp1a, Or4a79, Ssh1, Mmp15, Fjx1, Zc3h13, Tmem191,
Tmem208, Nxf1, Adap2, St6gal1, Vps35l, Dmac2l, Gpr12, Maff, Cnppd1, Krt15, Pkd1l3, Adgre4, Cyp2u1, Tmsb15b1, Rnf103, Gm5108, Fancb, Nlrp4a, Ccng2, Lyn, Pecam1, Parvg, Golph3l, Zfp740, Satb1,
Cpt2, Arf5, Sipa1l2, Cul2, D5Ertd579e, Shisa7, Jakmip3, Prom1, Arhgef4, Renbp, Cyp2e1, Dgkg, Marchf3, Mterf4, Socs5, Irx6, Smagp, Zfp808, Grm3, Inmt, Rgl2, Papln, Kcna7, Trmt10c, Fbrsl1,
Riok1, Pde1a, Slc37a4, Icos, Ddb1, Eid2, Imp3, Or10j27, Fosl2, Mphosph6, Foxn3, Zfp687, Tspear, Rnft2, Krr1, Gprasp3, Ttll13, Tifa, Ddx55, Gprc5c, Tspan17, Adamts13, Nnmt, Fam168b, Cutc,
Rsad2, Ddost, 4930518I15Rik, Hsd17b13, Rnf44, Pdcd4, Vopp1, Epn2, Pard6a, Herc6, Dna2, Bmpr2, Smc2, Hgf, Zfp28, Sec24b, Mex3b, Atp10d, Ehmt1, Wdr77, Trank1, Igkv4-58, Serpinb9c, Cep72, Adam1b,
Lcp2, Rps6, Sp100, Mff, Cilk1, Mib2, Mxd1, Mroh5, Ripk1, Dusp23, Ccdc22, Gm4707, Ap1b1, Cbx6, Fez2, Mvd, Enpp1, Lmtk2, Ccdc73, Vcf2, Bub1, Snx4, Slc38a12, Galnt10, Wdr91,
Cacng8, Mif, Tdrd7, Klk12, Zfp879, Fcgr4, Tex12, Tmem248, Slc19a1, Mbtd1, Zfp398, Gdpd5, Myo1h, Nckipsd, Cldn1, Foxo4, Svip, Fastk, Kmt2e, Atp2b4, Mfap1b, Ints4, Mpp7, D7Ertd443e, Fam50b,
Acp3, Rassf1, Rcn2, Pip4k2a, Lrp2, Emp2, Rnf7l, Gns, Gm10643, Mthfd1, Chic1, Abhd17b, Bbx, Krtap4-13, Prim2, Olfr403, Lrrc61, Haspin, Ntm, Zfp764l1, Tmem79, Senp2, Lat2, Aicda, Gulp1,
Gpr157, Slx4ip, Cfl1, Rp2, Fgl1, Lrpap1, Fh1, Psmb11, Spin4, Jak2, Tnip2, Il34, Gnat2, Slc35h1, Agxt2, Dek, Pwp2, Pycr2, Man1a2, Kif21b, Pla2g12b, Mgme1, Arl2, Cpne8, Rgs10,
Gm9922, Khdrbs2, Rgs6, Nt5el, Pabir1, Mtch2, Chpf2, Icam5, Rftn2, Zfp715, Dnajc30, Atg14, Cracd, Maip1, Ccnt2, Tusc2, Il1rl2, Vps50, B9d2, Cyp11b1, Crxos, Faap20, Sema3g, Acot7, Helq,
Efna5, Cpe, Dhx35, Vps39, Rnf216, Pnck, Septin1, Casp14, Ppp1r3c, Eri1, Glp2r, Cyb5d2, Fads6, Rabggtb, Mios, Mov10, Actr10, Gcc1, Zmym2, Ramp3, Sema4a, Dmtn, Tgfb3, Il31, Rps27a,
Il18r1, Prmt7, Gjb2, Cfap126, Hic1, Ifi47, Mrps34, Psg22, Rnf145, Actr5, Zfx, Blcap, Mpeg1, Kctd4, Agpat1, Habp4, Rogdi, Med22, Ltb, Ppp3cb, Gm10032, Ctnnal1, Lman2l, Samd9l, Slc16a13,
Ltv1, Cab39l, Mrpl16, Zc3h7b, Cdh1, Hmgn5, Hnrnpd, Hadh, Zdhhc17, Vps26c, Myorg, Or52a20, Ccdc127, Meltf, Gm10160, Rbm5, Commd3, Tmeff2, Rraga, Osbpl10, Rdh14, Erich3, Lcn5, Ucp2, Dok4,
Comp, Slf1, Ccdc178, Sorl1, Col2a1, Calu, Rragd, Klrb1f, Il11, Fggy, Mims2, Ocstamp, Eif4ebp3, Fkbp14, Wdr47, Tufm, Or10a2, Alg5, Tomm5, Septin7, Rbm4b, Ces1e, Slc30a7, Zbtb9, Mrpl3,
Pdzrn4, Fam151b, Ube2e3, Itga3, Vwa3b, Flna, Nfkb1, Fhip2a, Col11a2, Sack1h, Yy2, Rgcc, Ccdc88c, Trim9, Zfp319, Plpp2, Bag2, Snx5, Cd59b, Ccdc12, Calcrl, Adam4, Serpine1, Mroh7, Cebpa,
Cabcoco1, Vps4b, Fam185a, Pyroxd1, Cacul1, Usp53, Rasgrp3, Zfp606, Pgam1, Megf9, Aldoa, Esf1, AW554918, Orc2, Krabd3, Otud7a, Marveld3, Galr3, Rdm1, Rtraf, Ebag9, Tcf7, Trpm1, Naca, Smc1b,
Mtco2, Dclk1, Zfp110, Zc3h7a, Srgap1, Mrgprb2, Themis, Gpr19, Mybpc2, Slc35f5, Dguok, Gtf3c5, Iqsec1, Pde1b, Aqp8, Sh3kbp1, Ccne2, Gnb4, Lss, Irx5, Barhl1, Fastkd5, Or2d2b, Khdrbs1, Intu,
Mafa, Itih5, Slc43a1, Tff3, Ctdp1, Pnma8a, AI182371, Slc13a5, Crtc1, Letmd1, Cnpy1, Fgfr1op2, Slco1a5, Cbx2, Tmem161b, Efcab12, Slc17a6, Areg, BC106179, Or6c5, Plcxd1, Shisa6, Il13ra1, Kctd18, Aqp11,
Clptm1, Mtf2, Gtf3c3, Mau2, Gtf2ird2, Nsa2, Sult5a1, Mat1a, Ankrd42, Slc24a5, Plce1, Metap1, Clrn1, Ets2, Rnasek, Tubgcp5, Ino80b, Slc22a21, Traj17, Slc1a5, Ficd, Ndc1, Gm11733, Zfp853, Mcmbp,
Mvb12a, Pabpc1l, Speer1m, Gckr, Hhat, Zbtb7c, Aimp2, Nr2f1, Pilra, Tmc5, Lgals3bp, Rps11, Abcc10, Dohh, Abhd12b, Ofd1, Zfp324, Phf1, Tenm2, Alox15, Phyh, Uhrf1, Pxylp1, Stx16, Ago4,
Zfp512b, Rsrp1, Mal, Ca14, Oasl1, S100a1, Dnajb14, Slc46a3, Traj26, Zbtb10, Nxpe2, Rbm15, Wee1, Rgs18, Tfap4, Nr2c2, Cxcl16, Saysd1, Snhg11, Tspan14, Pdap1, Sdk1, Tbc1d8, Ccdc28a, Omg,
Rps2, Dsel, Cebpe, Dtnb, Lmbrd1, Apol7a, Mlst8, Ppil2, Tmem223, Gm3336, Mark2, Esyt2, Hs2st1, Hspb1, Xpo7, Fech, Tmem126b, Kcnab3, Clspn, Sdha, Pigg, Trip13, Cd72, Elp2, Bicdl1,
Pygb, Slc22a5, Gpc6, Gng10, Col18a1, F2rl3, Zfp985, Pepf, Ero1b, Ppef2, Myo10, Zfp935, Pcdhb5, Acta2, Dda1, Pink1, Scp2, Entpd2, Polr2g, Galnt9, Rab4b, Nr4a2, Lgi1, Far1, Rpl27a,
Farsa, Cdkn2b, Pgap3, Sh2d6, Krtap15-1, Naaa, Adprhl1, Csf3r, Bdp1, Nudt8, Cep250, Clec4b1, Cacnb1, Abca1, Sox4, Rpusd3, Grk5, Slc25a5, 2310057M21Rik, Ddx3y, Rassf3, H2bc21, Chrac1, Hgs, H2-T3,
Spata17, Sp2, Gm26596, Tns3, Slitrk5, Pold2, Mst1r, Mgat5, Oc90, Zkscan16, Gm49948, Trim8, Tnfrsf10b, Os9, Frrs1, Synpo, Gramd4, Sel1l3, R3hdml, Gkn2, Mlec, Nat2, Trp53tg5, Klhl32, Mpped1,
Syt17, Tlcd1, Foxred1, Map6, Arpc5l, Nxph3, Slc26a10, Dnm3, Spata31d1e, Wfdc3, Meiosin, Mstn, Gfod1, Arhgef5, 4933424G06Rik, U2surp, Trmt9b, Clybl, Hpgds, Ppl, U2af2, Vmn2r63, Clec4g, Gpr45, Ipo5,
Zfp637, Pklr, Kctd1, Tcf3, Ece1, Snx12, Cep55, Pla2g6, Gpx8, Cdr2, Psg16, Thap3, Nif3l1, Gprin3, Mpi, Gna15, Ankfn1, Slc26a9, 1700028J19Rik, Ssrp1, Fbln2, Slc25a32, Efhb, Hprt1, 6030452D12Rik,
Sergef, Apobec2, Pex26, Zfp706, Nap1l1, Prkg2, Mrpl21, Thy1, Mdc1, Tti2, Pard6b, Agxt, Mtfr1l, Ndufaf5, Fam219b, Spp1, Cep68, Gstp3, Ptk2b, Acot6, Nelfb, Trib2, Fhod1, Slco1c1, Brwd3,
Thoc1, Rfwd3, Dlgap4, Akap8, Ctsd, Isoc2b, Ints14, Mettl25b, Stoml1, Ephx2, Cdkl3, Gm9936, Nepn, Irgm1, Zswim1, Dnajb12, Grb14, Zdhhc21, Trim30a, Plpp6, Evi5l, Dhx33, Postn, Cpd, Thrap3,
Nln, Glrx2, Emilin2, Slc7a15, Glipr1l1, Glrx, Lrrc10b, Slc25a15, Gstt3, Il23a, Tmc1, Pin4, Zfp90, Rbm38, Tmem160, Yy1, Gm28557, Myocos, Cish, Ran, Eml5, Eef2kmt, Stambpl1, Ccdc77, Pfdn6,
Mab21l3, Ttc3, Slc32a1, St8sia4, Fn3k, Ugt3a2, Ercc5, Zfp169, Zrsr2-ps1, Zfp24, Aldh1a2, Ctsk, L3hypdh, Lage3, Kcnip4, Emx1, Vmn2r130, Cep89, Adgrl2, Cd84, Cebpg, Gdi2, Adamts12, Pttg1, Tecta,
Tmem71, Amd1, Abhd4, Gapdhs, P4ha3, Rps14, Srsf5, Srp14, Pax8, Mak, Zfp7, Micos10, Tpm2, Arhgap1, Cert1, Fbln5, S100a4, Ccdc141, Kif3b, Cklf, Washc5, Trmt2a, Tulp2, Sel1l, Gipc1,
Slc22a23, Nup37, Mlf2, Fbxo4, Rpgrip1, Pex11a, Gng12, Mei4, Lpar2, Mcur1, Gstm7, Zfp874a, Spred1, Or10p22, Neil1, Fnta, Pde4dip, Prr14, Slc25a10, Phospho2, Dbt, Diaph3, Nup35, Rapgef3, Psmb5,
Eif2s2, Sash1, BC029722, Ugdh, Orm3, Slc1a4, Kif19a, Plekhh3, Emx2, Myo1c, Pdxk, Pnpla2, C1s1, Lclat1, Pdk1, Rbsn, H1f6, Or10ag2, Msmp, Igfbp4, Mapk14, Atp6v1d, Ddit3, Klf3, Elp6,
Timm23, Ppp1r1c, Nt5c3b, Ppif, Mroh8, Zbtb21, Adgra1, Stx8, Bcat2, Abcd3, Vmn1r57, Fmo2, Opalin, Traf3, Smpd4, Sdhaf2, Wdr5b, Cyb5b, Fam13a, Kdelr2, Creb3l4, Nr5a1, Kdm4d, Napb, Ccdc13,
Fus, Rcbtb1, Rnf40, Bfsp1, Praf2, Neu2, Ramac, Cav1, Rbm45, F11, Rbfa, Ly6g6d, Kdr, Spata6, H2ac21, Cdo1, Vezf1, Qpctl, Topors, Ppp2r2a, Mta3, Midn, Prok1, Pex5, Cdca4,
Rnf225, Trim25, Nlgn3, Farp1, Efnb2, Mrps26, Dmac2, Emc6, Sft2d1, Cenpw, Nr1h2, Htr4, Ptbp3, Gh, Chd6, Fgg, Gm10719, Nlrp12, Dnajc16, Sart1, Mcoln1, Taf1d, Rps6ka4, Smim45, Npy1r,
Crcp, Pax5, Dgkz, Med13l, Crkl, Aifm3, Pcbd1, Sox6, Rhoh, Pkp4, Mfsd1, Cobll1, Etv1, Olig2, Tm4sf4, Cidec, Hycc1, Cyren, Cdk14, Mat2b, Trap1, Bcorl1, Pth, Plcg1, Cpox,
Abat, Specc1, Or2aj6, Dtd1, Dusp4, Zfp46, Vmn1r84, Clcn2, Dvl3, Map2k7, Ap3b2, Pgf, Acat3, Plin2, Magix, Magohb, Dcun1d3, Rgs20, Oplah, Cryl1, Lpar1, Akr1b10, Or2t44, Fam124a, Trappc12,
P4ha2, Mtfmt, Zscan20, Mtr, Adgrl3, Rpl10, Dnaaf19, Tmprss5, Afm, Gm826, Pura, Oxa1l, Mga, Cd109, Spata3, Gcfc2, Man2a1, Ppig, Tfpi2, Slc25a11, Ly6g6c, Clk3, Hfm1, Dapp1, Mtres1,
Pitpnb, Flvcr1, Pgm2l1, Phf21a, Ywhab, Ice2, Mrps12, Ccdc6, Ifnlr1, Ctss, Txndc12, Mmp12, Kiaa1522, Reps2, Slc16a4, Asb13, Serpinb9f, Cmtm1, Mmgt1, A630095N17Rik, Osbpl3, Gpr4, Daglb, Ocrl, Slc5a5,
Rbm12, Prdm10, Lin37, Dyrk3, Cux2, Entpd1, Prpf3, Arl1, Prkaa2, Inpp5b, Prkar2b, Lrp4, Gemin4, Hoxb4, Tmed8, Scrt2, Rad9a, Mfrp, Gfpt2, Drc4, Supt7l, Ddah1, Apc, Rab36, Egln1,
Psph, Kifc1, Ush1g, Arhgap11a, Adamts17, Mrpl18, Clasrp, Mfsd6, Pnliprp1, Alg13, Vnn1, Rrs1, H2-T5, Zpld2, Ube2f, Slu7, Pcgf5, Pik3r5, Amer2, Rpn1, Saraf, Fmr1, Tap2, Tlr2, Ano10,
2610028H24Rik, Grid1, Zfp93, Slco1a8, Lypd8l, Jpt2, Cib4, Gm5141, Cxcl3, Dpm3, Ulk1, Acmsd, Kif22, Smndc1, Dolpp1, Nfkb2, Tpmt, Unc50, Ark2n, Sh3rf1, Fxyd1, Gm20449, Cfap46, Ppm1h, Or14j10,
Prr15, Anapc2, Trappc2b, Them7, Cers2, Gsta1, Map3k20, Btbd10, Stoml2, Mrpl1, Dop1a, Kif1b, Stx5a, Mrpl23, Ccnb2, Ccm2, Zfp383, Usp2, Aamp, Foxd4, Ubap2, Cdkal1, Vwc2, Zfp39, Tuba8,
Cyp2c40, Armc12, Slc5a6, Vezt, Fry, Ier3, Map3k21, Tpd52, Usp31, Siglec15, Zfp267, Zcrb1, Gm10722, C1ra, Arpp21, Prr5, Stk25, Exosc9, Txn2, Foxa2, Iqcg, Wdr7, Lipk, Pex12, Pals2,
Ddx19b, Smyd3, Rtn4rl1, Dnah6, Pde12, Rnf41, Emg1, Nr5a2, Tmem269, Spg11, Thra, Fadd, Cd44, Ca1, Igf1r, Prr11, Wdr45, Cx3cl1, Kxd1, Isca1, Cyp3a13, Nup107, B3gnt4, Ints6, Degs1,
Zfand2b, Znrf1, Peg10, Tgif1, Tmem126a, Gm43552, H2-T22, E130208F15Rik, Gtf3c2, Ubl4b, Mtfr1, Arc, Syt6, Cacna2d1, Tmem242, Msra, Akap1, Dnah10, Itih4, Naa38, Tafa4, Gmnn, Clec4e, Card6, Ctla4,
Il27ra, Ddx60, Lyzl6, C1qtnf2, Hipk2, Rabgef1, Syce1, Fbxw22, Trpm3, 4933427D06Rik, Erich4, Bdnf, Psma7, Cldn12, Cd33, Lrrc55, Tomm70a, Crip2, Atg101, Camsap1, Sgca, Kmt5a, Tmem245, Ptbp2, Hdhd3,
Man2a2, Tmem138, Slx9, Stard3nl, Chpf, Nae1, Pdzk1ip1, Klhl21, Mapk9, Sgcz, Xpo6, Btbd19, Clasp2, Utp23, Zfp429, Cks1b, Prdx6, Chn1, Cib2, Ap3m1, Zfp746, Atp6ap1, Pter, Oaz2, Ercc3,
Cog1, Zmat4, Osgep, Fzd9, Cxcr4, Gbp10, Pygo2, Bod1, Kifap3, Efemp2, Il1f9, Sf3b5, Map9, Ergic1, Tmem41a, Prrc2c, Sult2a3, Pdp1, Gtf3c1, Nr0b2, Rnpepl1, Cactin, Srsf1, Atf1, Atp5po,
Prdm2, Top1, Inf2, Eif4h, Rpp21, Rasl10b, Adam32, Stt3a, Lpin1, Lcn6, Add3, Extl3, Slc29a4, Foxo6, Acad8, Akr1c20, Mapk8ip2, Sms, Ubxn7, Rad54l, Dapk1, Med28, Kifbp, Tsga13, Alkal1,
Prrt1b, Plekhb2, Atg2b, Dclre1a, Zfp26, Kin, B4galt7, Sgpp1, Bmf, Zfp641, Atp6v1e1, Mast3, Dalrd3, Hacd2, Fam98b, C1rb, Soat2, Mturn, Gcsh, Kiaa0895, Nxn, Tmem156, Efemp1, Gabbr2, Zc3h18,
Kcnab2, Otp, Doc2a, Ly6d, 9130008F23Rik, Stimate, Usp46, Ccdc69, Fndc9, Nid2, Cxxc5, Sbspon, Slc12a2, Kctd12, Aldh1b1, Dedd, Chrm3, Shpk, Nup58, Clba1, Arl10, Aoc2, Uxs1, Zdhhc13, Trim21,
Rcor1, Btnl2, Tmem203, Rbfox3, A530016L24Rik, Cbx7, Actl6a, Dglucy, Lin28a, Prkcz, Nthl1, Strip2, Iglc2, Derl1, Rpl10a, Nceh1, Casd1, Cdc37l1, Acnat2, Igkv4-57-1, Brms1, Ncstn, Hsd17b11, Cdh10, Clptm1l,
Glt8d2, Kif6, Tmed2, Arl5b, Wdr43, Arhgap19, Fzr1, Aco1, Cpeb4, Tas2r106, Rpl26, Tusc3, Snx7, Gpr137c, Atp8a1, Tmem267, Dmpk, Gm9817, Sorbs2, Lrrc75b, Slc6a21, Gtpbp3, Il3ra, Vpreb3, Tinf2,
Snai3, Spats1, Gm1330, Dph6, Mvk, Saa1, Rarg, Usp22, Cog2, Trim6, Slc25a17, Or11l3, Mta1, Rmi2, Gpkow, F9, Ubash3a, Abcb11, H2-M10.2, Aoah, Aox1, Ebf3, Tectb, Rere, Cdk16,
Tubgcp3, Osmr, Kcnh2, Apobec3, Nt5c1b, Grb10, Chmp5, Rtp4, C1d, Dgkd, Zfp1003, Rapgef4, Arsg, Rpl13a, Txndc11, Tmem176a, Fnbp1, Gucy1b2, Traj40, Ttll11, Phf13, Cfap221, Vegfb, Cyb5d1, Cyp2d10,
Suclg2, Lcorl, Surf1, Mrps25, Spef1l, Cyyr1, Smim13, Zfp74, Rfc5, Majin, Gm20431, Cd81, Tmsb4x, Afg3l2, Ttc1, Xaf1, Zcwpw1, Lamp1, Zic5, Swsap1, Necab3, Pde4a, Cntn2, Hook3, Prpf40b,
Gm20481, Elapor2, Syp, Plagl1, Fubp3, Aass, Jph3, Rpusd4, Stip1, Hpf1, Rnf20, Bora, Clip2, Pnrc1, Maob, Or4c11c, Omd, CK137956, Golga5, Nom1, Klhl35, Adamts18, Gm37389, Kctd10, Naa60,
Slc71a2, Cdk10, Stxbp3, Gng5, Wfdc2, Zswim3, Cops5, Eef1akmt3, Myo7b, C730034F03Rik, Cd63, Usp38, Alad, Pnliprp2, Msh2, Ccl27a, Atp9b, Ankra2, Smim29, Cnot6l, Setdb2, Slc40a1, Snx29, Vmn1r195, Snrpb,
Atp1a2, Rhou, Lrrc56, Meis2, Pcbd2, Pop7, Prkaa1, Zfp185, Xrn2, Ppid, Asah2, Srrd, Fbxo7, Sirt6, Necab1, Mmp19, Aqp7, Rnf123, Traf4, Ddx24, Blmh, Adgra3, Ldhb, Sirt5, Bmp10,
Pcdhgb6, Psmc1, Ifit3, Txnrd1, Milr1, Uqcrc2, Aff1, Hoxb8, Igbp1, Gal3st1, Clcf1, Ccnb1ip1, Cdc42, Cdk5, Tnfsf18, Ttc19, Scamp5, Lime1, Nat14, Ccnf, Serpine2, Lrrc46, Snx22, Hsd17b8, Oas1g,
Gm6793, Ces1d, Abcc6, Snapc4, Aoc1, Or13a18, Lipc, Fbxw8, Or2ad1, Ablim1, Ndufb10, Aadac, Hap1, Tmem179, Sdc3, Rdh11, Nrap, Prdm16, Tnip1, Pts, Lcn2, Cdin1, Rbm17, Fam221a, Caly,
Klhl24, Slc18b1, Stk26, Ptpn4, Pdcd10, Ak9, Mtco1, Hes2, Slco4c1, Btnl9, Pate2, Gys2, Sdr9c7, Gpr155, Atf7, Akap9, Zdhhc23, Lrrc59, Gtf3c4, Esrra, Ptcd3, Fndc3b, Elovl6, Cfi, Mrpl34,
Wdfy2, Paxbp1, Eef1akmt2, Fbxo10, Prkaca, Lamb3, AA474408, Prmt5, Olfml1, Umps, Lyrm1, Per1, Tchp, Slc25a4, Hyal3, Slc25a12, Dctn5, Wfs1, Cxcl9, Ngly1, Lacc1, Dnah7b, Sult2a2, Clcn6, Pagr1b,
Fbxo5, Mfsd11, C1ql1, Desi2, Slc22a13, Prss12, Gm17078, Dyrk4, Or1r1, Cyhr1, Plag1, Castor2, Slc35a4, Tanc1, Atn1, Casq2, Ptafr, Cdk5rap1, Il17rb, Hnrnph3, Rpp40, Cul1, Etfa, Pabpc1, Baz2a,
Trim16, Pou2f2, Mob4, Il16, Micu1, Brca2, Per2, Txndc9, Kpna2, Scaper, Ranbp6, Cox11, 2810021J22Rik, Ciroz, Gcm1, Raver2, Mgat4a, Dock5, Zfp13, Neurl3, Zc3h6, Rtp1, Armcx3, Efr3a, Hdac4,
Csf1r, Pip5kl1, Nox4, Ugt1a6b, Bloc1s5, Mtg1, Afap1, Zfp287, Zc3h11a, Zfp958, Lnpep, Stard8, Ltc4s, Haus3, Tcte3, Calhm2, Ppp4r3a, Skil, Ssmem1, Znrd2, Cenpb, Creg1, Sox12, Poc5, 2410002F23Rik,
Zfhx2, Nme6, Epm2aip1, Tescl, Celf3, Rnf182, Inpp4b, Cyp27a1, Tslp, Jmjd6, Rbmx, Stxbp6, Smyd2, Pskh1, Tac4, Tymp, Gpbar1, Fyttd1, Gabarapl2, C4b, Nedd9, Esyt3, Elf1, Ppp1r3b, Ndufa13,
Gca, Lmo1, Gm10959, Gpx1, Fhod3, Mas1, Mbnl1, Gnl2, Prrt2, Lmtk3, Taf1b, AU040320, Mtx3, Ttll12, Tnfsf10, D430041D05Rik, Oser1, Rbm15b, Nkpd1, Cdkl5, Stard5, Ankrd44, Hsf5, Plekhb1, Gstp2,
Tbc1d10a, Rif1, Phrf1, Oasl2, Shc4, Mrpl43, Slc22a1, Hoxa1, Col28a1, Gm9978, 1700020A23Rik, Bicral, Copb2, Pik3ca, Fcf1, Fancd2, Fscn2, Cdc50a, Tpm3, Evi2b, Bnipl, Myo5a, Tiparp, Acbd7, B430218F22Rik,
Trim45, Cs, Capn7, Mtmr1, Sugp1, Nfia, Lcmt2, Rln1, Ddrgk1, Gpd2, Meis3, Six4, Pcmt1, Zbtb11, Spcs1, H2ac11, Cask, Apold1, Atp13a5, Arsa, Cdkl2, Fzd8, Rlbp1, Cenpx, Sez6,
Kcng4, Pcdhga11, Slc66a2, Nadsyn1, Nop58, Luzp2, Cbr1, Kdm5a, P2ry6, Ubb, Taf8, Ppia, Stkld1, Cspg5, Cox7a1, Elof1, Atp11c, Etl4, Cln5, Zbtb8b, Cenpl, Pld3, Selenok, Spmap2, Prickle1,
Lrch1, Tomm34, Pnkp, Il1a, Wnt9a, Syvn1, Cd2, Tmprss6, Crygn, Gemin7, Bmpr1a, Dtx1, Mier2, Klhdc3, Ripk3, Chdh, Pramel6, Ap5z1, Ttc39d, Gcg, Vma21, Cdc34b, Dcaf11, Pkp2, Or6b13,
Gm20479, Zdhhc12, Arpc3, Borcs8, Npff, Cdkn1b, Tbx10, Rpl3, Traf5, Acot4, Clec10a, Ift54, Prss55, Spef2, Capn8, 7530416G11Rik, Hexd, Tmem266, Klhdc8b, Duoxa2, Fbxl9, Ablim3, Ybx2, Rexo4, Pfdn2,
Fam169b, Efr3b, Fhl4, Or8g33, Sat2, Nol10, Cep83, Tedc1, Tlcd3a, Hars1, Susd4, Cndp2, Slfn2, Pdp2, Smarca4, Dpysl2, Nxt1, Fam3c, Nfkbiz, Uhrf2, Ccz1, Il17rd, Stk16, Glb1, Tm7sf2,
Tspan15, Tbpl2, Qsox2, Serpina11, Usp37, Vps26b, 3110082J24Rik, Pcca, Hivep2, Lgals8, Gpx3, Pck2, Nkd2, Pnpt1, Rin1, Btf3l4, Nagpa, Nfat5, Oscar, Dnah14, Ppp2r3c, Esp36, Ccnd3, Nop9, Sdccag8,
Chst9, Tas2r123, Or8g21, Trim11, Ksr1, Tcp11, Zfp788, Rom1, Nucks1, Tdp1, Psmd11, Plod3, Ccnj, Cecr2, Nefh, Nherf4, Efna3, Uhmk1, Exph5, Zdhhc9, Ldb3, Cd52, Usp36, Map3k19, Mastl,
Hsf1, Gemin2, Zfp326, Urb2, Catsperd, Aimp1, Npm1, Wdr18, Nat9, Sertad2, Gsg1, Cd274, Exoc5, Akr1a1, Gm7489, Hnrnpr, Isoc2a, Lypla2, Marcks, Kif14, Nsmce1, Bmi1, Rapsn, Slc22a4, Ccdc71,
Exoc2, Abtb2, Nelfa, Fnip2, Rtbdn, Lhx5, Prm1, Gpat4, Rhoa, Ptprg, Rbpj, Gm43638, Tas1r2, Ppargc1b, Zfp146, Mt1, Dgat1, Crlf2, Chad, Msc, Lrrc8a, Pygm, Malrd1, Il10rb, 4930519P11Rik,
Heyl, Slc1a3, Grap, Ufm1, Zfp960, Cnn3, Ppp2r5c, Mdga2, Mapre1, Eps15l1, Tpi1, Fbln7, Cited1, Lum, Iffo1, Wdcp, Psmc6, Moap1, Polr3f, Epha7, 9130230L23Rik, Sec14l5, Lepr, Septin3, Gemin6,
Hnrnpm, Prkn, Phlda2, Litaf, Slc35f6, Fkbp3, Cckar, Zfp523, H2bc7, Ccnd2, Or5m10b, Tbc1d12, Rabl3, Fbxo17, Usp6nl, Fam149b, Or1i2, Fbxw9, Ttc28, Tsen34, Ehd4, Bco1, Smad4, Pard3b, Dnaaf2,
Oxld1, Dpysl4, Tmem37, Ctla2a, Ndufs7, Dstn, Zmat1, Klhl28, Adprs, Zik1, Phf5a, Mapda, Sardh, Cacna1c, Epha10, Lrig2, Krtap10-27, Zfp974, Gtf2b, Psmd12, Scd2, Lzts3, B2m, Drc11l, Rab22a,
Arih2, Slc35a3, Sybu, Cog5, Gnmt, Bend7, Ly6e, F8, Col17a1, Cdc6, Edaradd, Esr2, Rnase6, Hrc, Ktn1, Ret, Prr3, Dtx3l, Supt16, Larp6, Sik3, Adra1a, Ndnf, Lpin3, Tspyl4,
Fbxo31, Pi4ka, Qrich2, Naa20, Kcnq5, Xdh, Hnrnpu, Actn2, Abca9, Rpf1, Mep1a, R3hcc1l, Ncaph2, Ccr5, Pign, Nek6, Kat2b, Ncs1, Tmprss15, Slc2a1, Lzic, Smim1, Misfa, Ggcx, Smu1,
Ppp2cb, Hnrnpc, Ahsa2, Alpk1, F11r, Rpl13, Dhx38, Grm8, Nup50, Nnt, Trim69, Gnb1l, Traj6, Cast, Cyp21a1, Brd7, Mmp24, Malt1, Lalba, Card9, Gm10300, Rpn2, Brd1, Anapc11, Pmpcb,
Itga2b, Zbtb46, Ccdc3, Cdc14b, Incenp, Dync1h1, Hmg20a, Klf5, Cldn3, Gm21958, Ropn1, Themis2, Osgin1, Thoc2l, Card19, Dcaf12, Impa2, Man2c1, Serf1, Trpm8, Eci1, Dnase2b, Pfpl, H2bc9, Ddx17,
Anapc1, Tcf7l2, Ncoa6, Pigb, Cyb561d2, Lars2, Phpt1, Usf2, Or10j3, Slc9a2, Has3, Ndufb6, Aldh3b1, Faap24, Iqcf6, Dxo, Rspo2, Ciart, Syt7, Bpnt1, Prpsap2, 9330182O14Rik, Trdn, Tubg1, Or10aa3,
Dpy30, Pkdrej, Serpinb3b, Mrpl48, Gm26920, Harbi1, Hsd17b4, Gm10392, Zfp458, Csnk1g1, Net1, Bag6, Bcl9, Cyp7a1, Mief1, Dlat, Srp72, Unc13d, Epha8, Dennd4c, Cops2, Pigu, Ypel3, Samd8, Ccdc39,
Jazf1, Or6c2b, Irf8, Pla2g2c, Dnai4, Zfp385b, Slc16a3, Ypel2, Pcdha11, Mn1, Scara5, Anxa6, Cnot8, Arhgdia, Inhba, Gm17349, Adrm1, Catsperz, Cyp4f18, Serinc5, Ash1l, Kcnj2, Msmo1, Krtap28-13, Dhx58,
Kif23, Shc3, Vsnl1, Rnf168, Cyp19a1, Bcap31, Usp4, Morn2, Cracr2b, Eif3e, Celf5, Pstpip1, Mlph, Pla2g3, Fsd1, Rps27l, Git2, Cox18, Bcam, Ap1m1, Cpt1a, Gzf1, Klf11, Bdh1, Ctnnb1,
Acsf2, Arap1, Atp4b, Kcnh8, Ruvbl1, Prr12, Pik3c2a, Lonp1, Zbtb43, Neu1, Syn1, Pmaip1, Mtln, Hdac9, Cib1, Frmd7, Mrpl9, Lnx2, Chid1, Klf16, Dck, Cdk20, Lrrc3, Fibin, Lynx1,
Trbv13-3, Ipo7, Prcc, Nemf, Sepsecs, Ugt1a1, Thbs4, Mapk3, Sgtb, Vmn2r124, Safb2, Cd74, Tfcp2, Vcf1, Map7d1, Srp9, Ermardl1, Hnrnpul2, Spry2, Arhgef7, Tfdp1, Gm9903, Wdr6, Nck1, Ubash3b,
Nptn, Loxl3, Zfp830, Tnfrsf18, Sh3bp5l, Lactb, Hmox2, Tex2, Ppm1j, Abhd10, Htr2b, Utp15, Hyal1, Wdr11, Slc24a4, Slc25a35, Myh1, Ccdc81, Fbxo38, Zfp109, Cdh4, Pcm1, Syde2, Cpa2, Slc6a12,
Prss52, Sanbr, Ninl, Ccdc17, 4933408J17Rik, Etv3, Dnajc21, Cdip1, Papolg, Sec31a, Fezf1, Mtm1, Kif1c, Agpat4, Uqcrh, Clcn3, Col6a1, Ajuba, Nphp4, Cep152, Nr4a1, Pik3ip1, Zfp810, Cd320, Krt81,
St13, Hspb2, Mmachc, Pdf, Smim35, Art3, Nfkbil1, Rab5a, Pmis2, Lmcd1, Lin9, Prrx1, Drc12, Camk2b, BC016579, Pax2, Slc35c1, Syngr1, Pcbp2, Lox, Nr2c2ap, Slc39a1, Acaa1a, Dym, Oscp1,
Disp1, Sema6d, Hamp2, Exoc1, Rps6kc1, Atp13a2, Trav3-1, Terf2ip, Iqck, Kat5, Gsta3, Zfp868, Medag, H2ac22, Pex1, Mkrn3, Gramd2a, Or6c213, Nipsnap3b, E130114P18Rik, Or3a1, Rtkn2, Whrn, Tube1, Rnaset2a,
Vta1, Ccdc112, Map2k2, Pkn2, Sh3glb2, Ntrk3, Rorc, Pitpnm3, Snx11, Stab1, Ciao3, Bicra, Mtmr9, Lpin2, Cyp24a1, Ddx39b, Gm17617, Palm, Spsb1, Dok7, Hoxa10, Mtus2, Egfl7, Stim1, Ndufv3,
Iqcb1, N4bp2l1, Tmem165, Mup3, Mrap2, Pax6, Gcnt4, Plekhg4, Tmem221, Lamc1, Slc22a3, Tpm4, Rtel1, Slc25a28, Thop1, Peg12, Atg3, Col6a3, Higd1a, Kif17, Pcdhga2, Smyd5, Ang, Rap1gap2, Nfx1,
Gstt1, Nin, Dusp15, Ccdc89, Arid3a, Tbcel, Dhrs9, Slc22a26, Efcab10, Hhla1, Zcchc18, Kcnj12, Plcb1, Tdpoz8, Ugt1a10, Wdfy4, Retreg1, Clmp, Eloa, Mocs2, Rsph4a, Cyb5r1, F13b, Nol4, Edem2,
Slc19a3, Ghitm, Rasgef1b, Tbc1d9b, Sp9, Trpc1, Ccdc91, Spry1, Ccdc34, Ift52, Tcaf3, Abl1, Ms4a4a, Avl9, Adar, Ssbp1, Dusp8, Il10ra, Kctd20, Lins1, Kcnq3, Prdm4, Ptpn18, Tmem69, Or14j9,
Il20, Arhgef25, Tnfrsf12a, Snx13, Ulbp1, Rab14, Prss27, Aldoart2, Rflnb, Ash2l, Fstl1, Selenoh, Vax1, Mipep, Rsph6a, Gm10985, Eif4g3, Serpind1, Slc49a4, Lpo, Nfatc3, Gdpd4, Sdf4, Trip11, Cpm,
Slc30a1, Ankrd40, Gsto1, Ascc3, Psmd8, Bri3, Zfp369, Tirap, Zfp948, Dhx36, Lcp1, Sema3d, Dennd1c, Pih1d1, Rpp25, Paip2, Zfp395, Fbxl5, Hmbs, Mylk, Taar7f, 1700003F12Rik, Ift22, Des, Matr3,
Col19a1, Tspan12, Schip1, Ppp1cc, Gm43302, Clns1a, Ankrd10, Clec1b, Pcyox1, Rad23b, Rnf113a1, Gm1110, Slc7a6, Guk1, Rint1, Cyp2t4, Rtf1, Sh3bp2, Fam184a, Mrps24, Abca8a, Iba57, Phlda3, Prpf40a, Krtap10-4,
Msi2, Dhx37, Cyp2c70, Zfp507, Hax1, Or51a6, Tbck, Hmgb3, Ankib1, Unc45a, Hspa5, Btg3, Mmd2, Khnyn, Gramd1b, Uba7, Ppp1r11, Fbxw19, Scg5, Pramel31, Rex1bd, Ttc39b, Pacs2, Zfp865, Gramd2b,
Selenbp1, Ugt3a1, Dcph1, Cul4b, Ipo13, Ucp1, A2ml1, Trpm5, D3Ertd751e, Vmn2r93, Bmp1, Pafah1b1, Agtr1a, Ankrd27, Slc12a8, Lrrc43, Gramd1c, Tsc2, Arl4d, Spindoc, Serpinb6a, Slain1, Trim63, Ppp1r35, Abcc5,
Zbtb7b, Gpr39, Ighv3-8, Commd7, Tmtc2, Banp, Disp2, Wdr24, Trak1, Cyp46a1, Glyr1, Tpp2, 9430015G10Rik, Gm20521, Mcm4, Ssc5d, Asap2, Tfap2e, Gabpb1, Triap1, Nuak1, Arl6, Fate1, Rasa3, Matn3,
Plaur, 4931429L15Rik, Prepl, Ttc6, Dock10, Arhgef39, Flrt3, Sumf1, Gripap1, H6pd, Arrdc3, Mllt3, Zbtb40, Snrnp25, Hnrnpab, Acsm5, Enpp3, Smap1, Ufl1, Atmin, Srebf2, Vgf, Pin1, Dhx57, Gpr61,
Neurl1a, Llgl2, Rmnd5b, Nhlrc4, Gse1, 4933430I17Rik, Gscdt, Coq4, Cerk, Ago1, Hectd1, B4galnt1, Acoxl, Ermap, Mrm3, Tpsg1, Kctd7, Pfdn1, Inka2, Shc1, Krtap9-20, Arl9, Or4k15b, Ralbp1, Lin7b,
Exosc10, Ptprm, Rce1, Tmem125, Ltf, Aip, Gsk3b, Ddx1, Sh3rf3, Uba52, Csnk2a2, Efcab11, Ddx50, Pnpla3, Ttn, Pcgf1, Cacna2d4, Pyurf, Cstdc2, Def8, Hectd4, Zbtb17, Tox, Ybx1, Hcrtr1,
Ace2, Mitf, Phkg2, Wbp2nl, Or1o4, Gpc4, Myt1, Crem, Eif3g, Dnajc1, P2rx5, Otos, Selenof, Dhx16, Slc72a1, Foxc1, Phf21b, St7, Tradd, Racgap1, Tatdn1, Exd2, Rem2, Rimbp2, Gm6899,
Garin1b, Pus7l, Cyp4b1, Ino80e, Rilpl2, Pdik1l, Ccne1, Daam1, Capn10, Mxra8, Gm20422, Tmem62, Afg1l, B630019K06Rik, Trappc4, Igkv5-37, Fbxo16, Ecm1, Vps13d, Actr8, Mgat4b, Smyd4, Spata2l, Ap4s1, Sumo3,
Kctd5, Atp2b2, Jdp2, Ighv1-56, Cyp2d40, Fdx2, H2-Q4, Nsun5, Bcr, Robo3, Gucy2d, Nrgn, Rbmx2, Socs2, Hexa, Serpini2, Tedc2, Cyp2d11, Clmn, Zic3, Tsc1, Jmy, Or10g7, Akr1b7, Unc80,
Ppcdc, Cadps2, Defb50, Ctc1, Or1e1, Slc1a1, Nup210, Myzap, Trim41, Slc2a12, Tmcc2, Ccdc186, Tex15, Ndufaf1, Or5w19, Rnf214, Snx25, Nphp3, Gm14325, Entpd7, Jup, Nfs1, Xrn1, Gm17662, Chd7,
Mettl25, Fpr2, S100a10, Asb3, Anapc10, Trmt6, Slc25a25, Helz, Map3k5, Map3k11, Togaram2, Pgpep1l, Zfp36l2, Vcam1, Vangl2, Dleu7, Pdcd6ip, Gpa33, Fbxo42, Srsf6, Ccdc51, Arhgef6, Sparc, Cyp2d9, Sprr1a,
Or10a4, Klf7, Pak1ip1, Nckap1, Jak3, Gars1, Exosc4, Tnpo1, Lipe, Htr2c, Nipsnap1, Dolk, Ccny, Deaf1, Cd244a, Evi5, Slc22a27, Tpsab1, Tmbim4, Slc33a1, Slc68a2, Anp32a, Ifit3b, Kpna3, Raf1,
Vdac1, Spice1, Echdc3, Or12j3, 6330409D20Rik, Tnp1, Impact, Exosc5, Coa7, Cyc1, H2-T10, Tubgcp2, 2210016L21Rik, Zfp536, Ube2j2, Axdnd1, Arfip2, Plaa, Klhl26, Nktr, Yipf4, Srrm4, Cyp2c37, Gabarapl1, Alg1,
Or10ad1c, Arhgap21, Or51e1, Srr, Efcab6, Rtl8c, Heatr5a, Glipr1, Amer1, 5730596B20Rik, Rtkn, C2cd4a, Suclg1, Gda, Clec16a, Rnd3, Actn4, Ppp1r36dn, Pkdcc, Sec14l1, Nlrc4, Nags, Fbxl21, Srarp, Bcas1
